SAXAGLIPTIN
Homo sapiens, Probes & Drugs

Targets (4):
- CYP3A4 (cytochrome P450 family 3 subfamily A member 4): biochemical pActivity 4.0
- DPP4 (dipeptidyl peptidase 4): inhibitor; covalent; biochemical pActivity 9.2; cellular pActivity 8.26; drug target
- DPP8 (dipeptidyl peptidase 8): biochemical pActivity 6.62
- DPP9 (dipeptidyl peptidase 9): biochemical pActivity 7.0
